GOMF_MITOCHONDRIAL_LARGE_RIBOSOMAL_SUBUNIT_BINDING
Homo sapiens, MSigDB 2026.2.Hs, GO molecular function

mitochondrial large ribosomal subunit binding

Exact source: GO:0140978

Members (11):
MTG2, MIURF, MRM2, MPV17L2, NDUFAB1, MALSU1, MTERF4, GTPBP6, NSUN4, GTPBP10, SMIM26
